Organism: Gallus gallus
Source: Gene Ontology annotations
Aspect: biological process
Evidence codes: IBA biological aspect of ancestor; IEA electronic annotation

Genes annotated directly (1):
- XPA (XPA, DNA damage recognition and repair factor): involved in, IBA

Genes annotated directly: involved in, IEA (7):
- DDB1 (damage specific DNA binding protein 1)
- INO80 (INO80 complex subunit)
- MC1R (melanocortin 1 receptor)
- SIRT1 (sirtuin 1)
- ACTR5 (ARP5 actin-related protein 5 homolog)
- CUL4B (cullin 4B)
- XPC (XPC complex subunit, DNA damage recognition and repair factor)

Further genes annotated to more specific terms (1):
- POLD3 (DNA polymerase delta 3, accessory subunit)

GO term: UV-damage excision repair
A DNA repair process that is initiated by an endonuclease that introduces a single-strand incision immediately 5' of a UV-induced damage site. UV-damage excision repair acts on both cyclobutane pyrimidine dimers (CPDs) and pyrimidine-pyrimidone 6-4 photoproducts (6-4PPs).
Identifier: GO:0070914
Synonyms: UV-damaged DNA endonuclease-dependent excision repair; UVDE-dependent excision repair; UVER
Parent terms: is a DNA repair; is a cellular response to UV
Child terms with annotated genes: DNA synthesis involved in UV-damage excision repair (1)
